Gene set: Coats disease
Species: Homo sapiens
Database: Enrichr library Rare Diseases GeneRIF Gene Lists
Set type: genes associated with a disease
Resource: https://www.ncbi.nlm.nih.gov/gene/about-generif

Genes (74):
RBP3, HLA-DRB1, SELE, AGL, AP2M1, CFTR, KDR, SLC11A2, PSEN1, TPM1, RPGR, KNG1, TNNT2, VPS35, NDP, APOE, EIF6, REN, AGTR2, TFPI, VPS26A, COL4A1, PLIN1, SLC2A4, TLR4,
FZD4, VSNL1, BDKRB1, ATM, CYP11B1, PSEN2, BDKRB2, KLK1, FHL1, TGFBR1, PAX6, SNORD118, CR1, CTC1, CKB, APP, TNNI3, MYH7, C9orf72, AGT, IL1B, VEGFA, ACE, SBDS, NOS3,
TNFAIP6, BIN1, SLC2A9, HES7, DNAJC13, MBP, MMP7, CD34, AGTR1, AR, IL24, FN1, CRB1, SNX3, MYBPC3, GSTZ1, CLU, RIT2, GSTP1, RCBTB1, STN1, ACAN, PICALM, TSLP
